Structure: female analia
Species: Drosophila melanogaster
Database: Alliance of Genome Resources curated wild-type expression
Description: Set of female external structures, originating from segment 10, that makes up the anal apparatus (McQueen et al., 2022). It develops from the female genital disc (McQueen et al., 2022).
Identifier: FBbt:00004824
Synonyms: female proctiger
Parent terms: is a analia; is a ventral ectoderm derivative; is a female-specific anatomical entity; part of female terminalia
Child terms with annotated genes: epiproct (2); hypoproct (2)

Genes expressed here (1):
- dsx (doublesex): (adult stage, in situ reporter) PMID:24991959; (adult stage, in situ reporter) PMID:20454565

Further genes annotated to more specific terms (1):
- elav (embryonic lethal abnormal vision)
